Organism: Homo sapiens
Source: ChEA3 tissue library, adipose
Content: genes co-expressed with the factor in samples of this tissue

Co-expressed genes (300):
MTFMT, CEP76, CENPL, ZNF724, RP11-570L14.1, IMPG2, DNAI4, ZBTB3, UQCRHL, NMNAT1, INGX, PNPT1, IL40, LRRC57, ADGRV1, AGMAT, FERRY3, XPNPEP3, RPL39L, ZSCAN22, TRUB2, FUT8, NUDT19, IRGQ, MTPAP,
TBCCD1, MAP3K15, USP33, COA7, TERB1, NME6, FBXO22, BEST1, PSTK, ZIM3, ZNF543, RP11-333E13.4, CYP20A1, AP1S3, C9orf85, SPRYD4, NR1I3, CIBAR1P2, MRPL30, ZNF134, ZRANB3, WDR12, UTP11, ZNF283, HSPA4L,
EYA3, ZNF280C, SLC28A2, DAND5, ZNF716, ISG20L2, EXOSC2, GATC, ECD, PSPN, HACD3, ZNF124, HTR1D, PTGES3L, PIF1, PRR19, KCTD19, L2HGDH, PCDHGA8, SLC60A2, ZNF774, POLR1G, ELMOD1, ZNF544, ACBD7,
KIAA1958, PEX26, EFCAB12, MTRNR2L8, PDE12, ZNF665, GMEB1, RP11-722G7.1, MTRNR2L1, UBE3D, HDIP1, BCAS4, AP5S1, RP11-339B9.1, RP11-209M4.1, MISO1, SFXN5, MOCS3, PTCD2, RHBG, DENND2C, CCDC150, ZKSCAN5, GUSBP5, MOBP,
EIF4E, SLC19A4P, CHEK2, DNAH14, PACRGL, RP11-345J4.5, DFFA, PRORP, STMND1, CCL16, RPS6P20, ZKSCAN3, PNPO, ABCC13, PCDH11X, CTD-2542C24.2, LRRC37A9P, P2RX5-TAX1BP3, GNE, RP5-1000K24.2, ZNF20, RANBP17, TGS1, SLC9B1, ZNF714,
OR7D2, PKNOX1, ZNF583, ZSCAN5A, DCAF13, CCT6B, TMEM52B, ARSG, KRTAP9-6, PTK6, ZPR1, FAM227A, SLC9A6, MCF2L2, MTRNR2L12, MTRNR2L6, MRPS30, VTI1A, MGC2752, CCNT1, CFAP299, PRR27, RP4-701O16.5, C17orf75, RP11-624J6.2,
GNG4, ADAM29, CFAP97D1, SEH1L, RP11-58E21.1, AC016712.1, TYW5, ADAM3A, POLH, ZNF215, LRTOMT, ACTR3B, BCL2L15, FRRS1, ANAPC1, ZDHHC9, RP11-566K19.12, RDH13, TMEM41B, RNF222, SELENOI, SULT2A1, GTPBP8, TBC1D32, LDHBP1,
AC009967.3, WDR3, C12orf43, MTND1P10, ZNF542P, ASCC3, HRG, ZNF556, MTRNR2L10, SLC26A8, INIP, RP11-231P20.2, ANKRD30B, ZNF674, PCDH11Y, AL354828.1, GABRB3, HAMP, NDUFS1, NAV3, ZNF225, QRSL1, POLR3K, DGKB, ZNF620,
ZNF639, SPATA31A7, MAST1, ZNF90P3, NPB, MYT1L, HSCB, MRPS17, AC074019.2, GALK2, FAM9C, ADGRD2, SEC23A, TMPRSS11BNL, FIRRM, HOMEZ, RP11-365F18.3, TCF23, E2F3P2, EXD1, RP11-390M11.1, TLCD5, RRP8, MPHOSPH9, CPT1C,
GSG1, SLC13A5, QPCTL, CHRNB4, DYDC1, BNIPL, PCDHA9, C4orf36, RPLP0P2, RPL7L1, ZNF490, THG1L, SFXN1, DNAJC10, KIAA0586, SMU1, MTRNR2L11, ZNF772, ZNF713, ATP1B4, FAM221B, STRC, NADSYN1, S1PR2, ARL10,
PLA2G2D, TPMT, CEP170P1, MRLN, PCDHGA5, ZNF660, DCDC1, FLACC1, RAP1GDS1, CTB-134H23.3, KCNA7, SV2C, CA6, PAK1, SPIRE2, GNAI3, MTAP, MTCO1P25, TLL2, MED18, ODAPH, MED9, VANGL1, P2RX3, TOR1AIP2,
AP3B2, XAGE5, ZNF843, SLC5A5, HLCS, PLA2G10, TRABD2A, ARIH2OS, TSPAN10, AP006285.1, AP006285.2, ANKRD62, EBPL, NIBAN3, AC111200.2, FUT2, LRRC37A5P, STARD7, RP11-208P4.1, RP11-1035H13.3, ZNF485, CRX, CA5A, BZW1P2, IRGM

Transcription factor: ZNF669 (zinc finger protein 669)
